Set: stomach disease
Species: Homo sapiens
Database: Harmonizome dataset DISEASES Text-mining Gene-Disease Association Evidence Scores
Description: A gastrointestinal system disease that is located_in the stomach. (Human Disease Ontology, DOID_76)
Set type: disease
Association: gene-disease associations from automated text-mining of biomedical literature
Measurement: association by text-mining

Genes (786):
ATP4A, ATP12A, GAST, MLN, CBLIF, GHRL, SST, MLNR, CXCL8, TFF2, PGC, CCK, CD79A, IL1B, HRH2, PTGS2, ELP1, CHGA, CD4, MUC5B, PHF20, SEPTIN3, TP53, CDX2, HTR3A,
INS, SPAG7, PDE5A, CYP2C19, TFF1, DNAH8, IL1RN, PCNA, MUC2, MUC6, GKN1, TNF, OCM2, PPY, OCM, NOS2, GCG, PTPN11, LCT, CDH1, HSPD1, GHSR, ALB, CAT, NTS,
MEN1, TLR4, GRP, NOD1, CCKAR, MPO, ADH7, FOXP3, CCKBR, POMP, TRPV1, MUC1, CDX1, ATP4B, SHH, TAC1, PGA4, PGA3, LTF, TLR2, SF3A3, MRPL52, HTR4, TCEANC2, RUNX3,
SLC6A4, SOD2, SRC, PIGP, MALT1, LARS1, AICDA, ODC1, BCL10, CTSZ, GNB3, OR6C1, ABO, VIP, PYY, MLH1, ATP6V1G1, GIP, FPR3, ADGRL1, NOXO1, MIF, TOX, CTSW, NPS,
PTGS1, HDC, AVPR2, DLK1, SYK, ALPG, ALPP, ALPL, IL10, PRAMEF10, IL4, SP9, TLR5, IRAK1, CD68, TRAPPC2L, SCFD1, NAA50, FASLG, CALCA, RGMA, FOS, CDKN2A, A4GNT, DEFB4A,
NDUFS5, CHIA, IL6, SNX7, CRP, ATP6V1F, ACHE, FEZF1, TFF3, MBOAT4, FEZF2, TGFB1, DNTT, ZNF397, SNX4, ICAM1, RILP, KRT7, SMOX, NLRX1, STAT3, ADPRS, KRT20, FTL, PPIG,
HSPB7, ASB12, ASB1, LYZ, RER1, MADCAM1, OAZ1, NOD2, PCYOX1L, MED6, BIRC3, LEP, FTH1, DCLK3, GLG1, MMP7, TMEM164, SELL, A1BG, FLNA, EGFR, CD74, ARRDC4, ITGAM, NELFCD,
CHST2, ZNF773, ASMT, CD34, IFT122, PTGES, CCL3, TF, PTPN3, ERBB2, PPP1R10, MET, ATP11A, UBXN1, HRAS, PER1, PUM2, TLR9, CASP3, MRC1, ATP6V0B, HTR1A, NFKBIA, BAX, LGR5,
YAP1, CSN1S1, NXT2, BCHE, RTL9, HTR3D, FKBP9, FKBP7, MIOS, TEF, AANAT, FKBP3, CCL20, IL2, TIA1, AIRE, CYP2C9, DRD2, DEFB104B, ARG2, AARSD1, SYP, EBNA1BP2, GIT1, HTR3E,
PTGES3, CCND1, GGT1, FKBP6, RABL2A, RABL2B, SLPI, ALLC, LTA, FAM3C, JUN, CRLS1, IKBKB, GSTP1, PIGL, LIPF, UFC1, AREG, GAB1, CYBRD1, TRIM31, FPR2, PHPT1, MUC13, IKZF2,
SIGLEC11, LRP5, IL23A, MSMB, HAND1, SELPLG, IL1A, DNAJC16, GZMB, GOLGA2, UBIAD1, GSTT4, GSTT1, CMA1, NPY, CD55, ESRRG, GPR55, TERT, GOT2, TP53I3, AMMECR1, FOXD3, UBA7, CD86,
L3MBTL3, BCL2, CXCL5, GOT1, MGAM, MIR146A, SSTR3, B2M, KCNE2, DAP, POMC, PELO, ZMYND11, KPNA4, NRG1, PTH, CREB3, F2RL1, IFNGR1, RAB3B, IL17A, TXN, CCR7, CYP2D7, ANO1,
INTS11, FKBP2, OCLN, PDCD1, CTTN, CYP2D6, RPS28, HBEGF, CLDN18, FGD5, HLA-DOB, FKBP4, BTBD7, HMOX1, IRAK4, PTGES2, NKX2-5, NLRP9, PRF1, MREG, TNFRSF1A, MUSTN1, DECR1, PRSS21, DEFA5,
RPRM, NLRC5, MBL2, MNX1, HSPA4, GUSB, CD19, SEZ6L, GSTM1, DAP3, SSR4, AGA, PSME2, SP6, PLAAT1, MKI67, SI, GLOD4, OR10A4, UFM1, MMP9, ALDH9A1, TBX21, UBD, CYP2E1,
PNLIP, CRH, ALDH2, TPH1, CBS, CLDN4, AK3, NRAS, CLIC6, ERI1, RALGAPA1, AJAP1, KRT8, NCS1, FUT9, TXNDC5, SLC4A9, NR1D2, CD209, RAB22A, MYLK, CAPS2, GSTA1, KRAS, GUCY2F,
HCCAT5, ACER3, TRAK1, FKBP10, ANOS1, COX7B, SERPINB2, GATA6, TES, ESPN, MYD88, LAX1, FGF20, MAP3K7, S100A9, DRD3, PDCD6IP, ENO2, TREM1, DMBT1, EIF6, HK3, PATZ1, AMER1, CD46,
POLR1G, PRODH, A4GALT, GUCA2B, ACE, LY96, NOCT, RPS12, HSPA1L, CYP3A4, OR10K1, GGT2P, NPR1, WDFY2, F2, GUCY2C, EDN1, FUT2, HECA, LMX1B, BSN, CARD8, FBF1, CAVIN1, OR10T2,
GSTA3, GSTA2, GH2, GSTA4, AKT1, PRKDC, SFTPD, PTPRZ1, VAT1, KLK1, CARD17P, PLA2G1B, RNF7, NDUFS4, KCNE5, ECE1, CRLF1, TRPM5, TRPV3, TRPA1, NOS1, TRPC5, AGPAT2, SIX5, BSCL2,
TRPC6, TRPC4, SOX9, NEU2, ASS1, TRPM6, PAF1, ISL1, CSNK2A1, HMOX2, TRPV5, IDI1, KNG1, PYCR1, SPSB1, ADGRV1, KCNN3, TRPC1, TP63, DLL3, TRPM7, CRYGD, TRPM8, TRPV6, ACSL4,
MBNL1, NIPBL, IRF6, SLC6A2, TRPV4, ITGA2, NTF4, RET, NPPA, DHCR7, ITGB4, DMD, MYO5A, GCLM, GFAP, GCLC, RGS5, GRIN2A, NPPC, CAV3, BBX, ASL, GYPA, DLG4, F8,
WTIP, IGF1, NPTXR, ADGRE1, MAGEA6, NPY5R, MCM8, ARSD, CCR9, HEPH, AKR7A2, HSD17B6, SIX2, ARSL, SLC26A3, SP8, HTR7, B3GAT1, PDHX, MANBA, FMO3, CCT3, NUF2, PPIB, NGDN,
CD8B, CHURC1, FAT2, SRI, TH, CDK11A, PTEN, ADRA2A, FUBP1, WNT9B, GH1, ARHGEF16, PSME1, STK24, COG2, DHDH, CLCF1, SRD5A2, CAV1, TEAD1, GDNF, BMPR1B, RFC2, CHGB, NCOA2,
ARSB, GJB1, PHYH, B3GAT2, MGP, H2AC20, H2AC18, H2AC19, EBF2, BHLHE22, NTF3, AFF2, GLMN, IFI44L, DERA, RHOD, MYH11, VCL, ITM2B, MTM1, TTN, DDC, SLC6A15, SERPINB3, HOXB7,
IL5, LRRC4C, KRT13, RETREG1, PTCH1, CLDN3, IDUA, IGHE, STS, FAM131C, NOS3, GNAQ, DTYMK, CYTL1, TNNI3, COL4A5, GIPC1, SRCIN1, PDSS1, XRCC1, MB, ARSH, FUT4, DPP6, ZFPM2,
ERCC6, CHAT, TACR2, UCN3, TNNT2, UCN2, CCM2, APOLD1, KCNH2, ADRA1B, SPP1, AGER, ADRA1D, KRIT1, PSMB4, FOXF1, CTAG2, GLA, IQGAP1, SEMG1, GCH1, PRTN3, TMEM51, SMTN, SEPTIN2,
HRG, PPP1R14A, IFITM1, FSCN2, GRB7, NEFL, ACTA1, ACRV1, ACTB, PER3, OR5K1, EBF1, FOXA3, GFER, PAX3, OR10R2, NDUFV2, NOTCH1, ACTG1, PTK7, ROCK2, RIOX2, ACOT7, GZMM, CD7,
PRG1, RYK, CD79B, CTHRC1, PRKCH, RAB23, AFP, IER3, TFG, MMD, AGRP, DLL1, PSCA, PAM, TMEM11, SPRY4, MGST1, ITGA6, FOXJ1, CYP1A2, PPP1R13L, NAGS, KIT, RHCE, TUBGCP4,
OXTR, CD83, CD80, NR1H4, CXCR1, GRPR, NFATC3, AQP3, PCLAF, COL3A1, HSPA5, GYPC, CLEC2A, NTSR1, IL31RA, CXCR3, CCNC, TCEA1, LMAN1, IGLV2-14, TAB1, HLA-DQA1, GRN, CXCL13, SMARCD3,
HTRA2, RPAP3, HTRA1, HEXA, HLA-DQA2, NLRP12, DNM2, UBASH3A, NOXA1, IL32, PISD, RAG2, JPH4, GCOM1, AGL, TRIM46, NT5E, BMP4, GLB1, BIRC5, TIMP3, VDR, PTPRC, POLR1H, SKP2,
PDCD2, SAMD11, CCL18, CCL2, IGLV2-8, FBXO42, TYMP, PER2, ORM1, NDUFS3, GATA3, PEX10, BABAM1, CELF4, SEPTIN1, HES2, RNF11, CXCL1, P2RX2, TGFBR1, IRX1, CA13, PTPRA, PDE7A, COL1A2,
CDKN1B, THBS4, COL14A1, TRAF6, PIGY, CYTIP, NGFR, DAG1, KCNE1, PIWIL1, MUC17, HLA-B, NUDT10, RORC, CCL19, ACVRL1, GKN2, IGKV1-17, CHMP2A, NFKB2, MSH2, SPN, EPHA2, NOX1, RNASE7,
SULT1A3, ARNT2, ENG, AADACL3, SPTAN1, SPARC, PLCE1, MCM5, ST8SIA4, PAX7, TGFBR2
